# GOCC_CORTICAL_GRANULE

Organism: Mus musculus
Source: MSigDB 2026.2.Mm, GO cellular component

cortical granule

Members (7):
- Astl (astacin like metalloendopeptidase)
- Calr (calreticulin)
- Calr4 (calreticulin 4)
- Hexb (hexosaminidase B)
- Myh9 (myosin, heavy polypeptide 9, non-muscle)
- Nlrp5 (NLR family, pyrin domain containing 5)
- Padi6 (peptidyl arginine deiminase, type VI)

Exact source: GO:0060473
